Organism: Homo sapiens
Source: Human Phenotype Ontology gene annotations

Genes with this phenotype in their diseases (1):
- SON (SON DNA and RNA binding protein): ZTTK syndrome (ORPHA:500150, occasional)

Phenotype: Progressive ventriculomegaly
Identifier: HP:0007100
Parent terms: is a Ventriculomegaly
